SLC6A11 (Homo sapiens): relations recorded in MSigDB transcription factor motif sets

SLC6A11 has its expression controlled by GTF3A; NF1; NKX2-1; NR3C1; PAX4; POU2F1; SP1; TCF3; TFAP2A; TFAP2C; ZEB1.